microRNA set: cortical actin cytoskeleton (GO:0030864)
Species: Rattus norvegicus
Database: miEAA, GO Annotations indirect mature

microRNAs (1):
rno-miR-378a-3p
